# BMS-863233

Organism: Homo sapiens
Source: Probes & Drugs

Targets (11):
- CDC7 (cell division cycle 7): inhibitor, modulator; biochemical pActivity 8.47; cellular pActivity 6.89
- CIT (citron rho-interacting serine/threonine kinase): biochemical pActivity 5.44
- CSNK2A1 (casein kinase 2 alpha 1): biochemical pActivity 6.67
- CSNK2A2 (casein kinase 2 alpha 2): biochemical pActivity 6.67
- CSNK2A3 (casein kinase 2 alpha 3): biochemical pActivity 6.67
- CSNK2B (casein kinase 2 beta): biochemical pActivity 6.67
- CYP1A2 (cytochrome P450 family 1 subfamily A member 2): biochemical pActivity 5.16
- DYRK1A (dual specificity tyrosine phosphorylation regulated kinase 1A): biochemical pActivity 7.4
- GSK3B (glycogen synthase kinase 3 beta): biochemical pActivity 5.06
- PIM1 (Pim-1 proto-oncogene, serine/threonine kinase): inhibitor; biochemical pActivity 7.38
- TAOK3 (TAO kinase 3): biochemical pActivity 5.64
